Organism: Sus scrofa
Source: Gene Ontology annotations
Aspect: biological process
Evidence codes: IEA electronic annotation

Genes annotated directly (3):
- P4HB (prolyl 4-hydroxylase subunit beta): involved in, IEA
- PCSK1 (proprotein convertase subtilisin/kexin type 1): involved in, IEA
- SLC30A8 (solute carrier family 30 member 8): involved in, IEA

GO term: insulin processing
The formation of mature insulin by proteolysis of the precursor preproinsulin. The signal sequence is first cleaved from preproinsulin to form proinsulin; proinsulin is then cleaved to release the C peptide, leaving the A and B chains of mature insulin linked by disulfide bridges.
Identifier: GO:0030070
Parent terms: is a peptide hormone processing; is a insulin metabolic process
